Organism: Xenopus tropicalis
Source: Gene Ontology annotations
Aspect: biological process
Evidence codes: IBA biological aspect of ancestor

Genes annotated directly (1):
- eif6 (eukaryotic translation initiation factor 6): involved in, IBA

GO term: assembly of large subunit precursor of preribosome
The aggregation, arrangement and bonding together of a set of components to form the large subunit precursor of the preribosome.
Identifier: GO:1902626
Synonyms: preribosome, large subunit precursor formation
Parent terms: is a protein-RNA complex assembly; part of ribosomal large subunit assembly
